R5AR(WBbt:0004023)
Caenorhabditis elegans, WormEnrichr library Anatomic Associations WormBase 2018

Set type: genes associated with an anatomical structure

Genes (26):
- arl-13 (ADP-ribosylation factor-like protein 13B)
- arl-6 (ADP-ribosylation factor-like protein 6)
- bbs-1 (BBSome complex member BBS1)
- bbs-2 (BBSome complex member bbs-2)
- bbs-5 (BBSome complex member bbs-5)
- bbs-8 (Tetratricopeptide repeat protein 8)
- cat-2 (Biopterin-dependent aromatic amino acid hydroxylase family profile domain-containing protein;Tyrosine 3-monooxygenase)
- ceh-13 (Homeobox protein ceh-13)
- che-13 (Intraflagellar transport protein che-13)
- che-2 (WD_REPEATS_REGION domain-containing protein)
- dmd-3 (Doublesex- and mab-3-related transcription factor dmd-3)
- eat-20 (Abnormal pharyngeal pumping eat-20)
- gly-2 (Alpha-1,6-mannosylglycoprotein 6-beta-N-acetylglucosaminyltransferase)
- ins-2 (putative insulin-like peptide beta-type 2)
- ldb-1 (LIM domain-binding protein 1;LIM interaction domain-containing protein)
- lov-1 (Location of vulva defective 1)
- mab-20 (Semaphorin-2A)
- mab-21 (Protein male abnormal 21)
- mab-23 (DM domain-containing protein mab-23)
- mab-3 (Protein male abnormal 3)
- mec-6 (Mechanosensory abnormality protein 6)
- osm-12 (BBSome complex member bbs-7)
- osm-5 (Intraflagellar transport protein 88 homolog)
- pkd-2 (Polycystin-2)
- sop-3 (Mediator complex subunit 1;Mediator of RNA polymerase II transcription subunit 1.1)
- unc-130 (Forkhead box protein unc-130)
